Gene list: Ogilvie syndrome
Species: Homo sapiens
Database: Enrichr library Rare Diseases AutoRIF Gene Lists
Set type: genes associated with a disease
Resource: https://amp.pharm.mssm.edu/geneshot/

Genes (116):
ABR, ACE, ACTA2, AGA, ANG, APC, APP, ASH1L, ATP7A, BCR, BOLA3, C9, CA2, CAD, CALB2, CBLIF, CCK, CD14, CD34, CDKN1B, CIC, CNTNAP2, COL1A1, COL1A2, COL2A1,
COL3A1, CPO, CRK, CRKL, CRP, CSMD3, DAG1, DCT, DMD, DPT, DRD3, EFS, ELL, ERG, ESRRG, F2, FES, FKRP, FKTN, FRY, GAN, GANC, GAST, GFAP, GLA,
GPI, GRP, HLA-B, HP, HPN, IDE, IK, IL10, INA, ISCU, ITCH, KCNJ2, KDM5B, KIT, KMT2B, KMT2C, KMT5B, MAK, MPI, MPO, MSN, NAGLU, NAV1, NFU1, NIPA1,
NNT, NOS1, NOS2, NRXN1, NUP35, PAX3, PGD, POLE, POLR1C, POLR1D, POMGNT1, POMT1, POMT2, PRKAR1A, PRKCA, PRKN, PROX1, PTGS2, RBPMS, RBPMS2, RET, RHO, SCN1A, SCT, SELL,
SERPING1, SLCO1B1, SNAP29, SOCS3, SRF, SRI, STAR, TAT, TCOF1, TEC, TLX2, TNF, TUB, VIP, WASL, ZBTB20
